Gene list: 16509772-TableS1
Species: Homo sapiens
Database: Harmonizome dataset GeneSigDB Published Gene Signatures
Study: PMID:16509772
Link: http://genesigdb.org/genesigdb/signaturedetail.jsp?signatureId=16509772-TableS1
Set type: PubMedID
Association: gene-PubMedID associations by PubMedID of publication reporting gene signature
Measurement: association by data aggregation

Genes (88):
- MFAP1 (microfibril associated protein 1)
- MMP14 (matrix metallopeptidase 14)
- BMPR1A (bone morphogenetic protein receptor type 1A)
- F3 (coagulation factor III, tissue factor)
- CXCL2 (C-X-C motif chemokine ligand 2)
- HTR2B (5-hydroxytryptamine receptor 2B)
- TFRC (transferrin receptor)
- ITGB5 (integrin subunit beta 5)
- ITGA2 (integrin subunit alpha 2)
- SOD3 (superoxide dismutase 3)
- SEMA3B (semaphorin 3B)
- GHRHR (growth hormone releasing hormone receptor)
- PTHLH (parathyroid hormone like hormone)
- BMP4 (bone morphogenetic protein 4)
- COL8A1 (collagen type VIII alpha 1 chain)
- GPR37 (G protein-coupled receptor 37)
- IL2RG (interleukin 2 receptor subunit gamma)
- COL1A1 (collagen type I alpha 1 chain)
- SERPING1 (serpin family G member 1)
- ECM1 (extracellular matrix protein 1)
- IL32 (interleukin 32)
- FGF2 (fibroblast growth factor 2)
- CSPG4 (chondroitin sulfate proteoglycan 4)
- CDH13 (cadherin 13)
- IL6R (interleukin 6 receptor)
- PGRMC1 (progesterone receptor membrane component 1)
- LAMB2 (laminin subunit beta 2)
- WNT2 (Wnt family member 2)
- COL15A1 (collagen type XV alpha 1 chain)
- VEGFC (vascular endothelial growth factor C)
- LAMA4 (laminin subunit alpha 4)
- NPR3 (natriuretic peptide receptor 3)
- COL6A2 (collagen type VI alpha 2 chain)
- ESR2 (estrogen receptor 2)
- MGP (matrix Gla protein)
- LIFR (LIF receptor subunit alpha)
- COL3A1 (collagen type III alpha 1 chain)
- LUM (lumican)
- IGF2R (insulin like growth factor 2 receptor)
- IL13 (interleukin 13)
- FGF4 (fibroblast growth factor 4)
- GRIA4 (glutamate ionotropic receptor AMPA type subunit 4)
- HAS2 (hyaluronan synthase 2)
- MMP11 (matrix metallopeptidase 11)
- ITGA8 (integrin subunit alpha 8)
- PLAU (plasminogen activator, urokinase)
- C8A (complement C8 alpha chain)
- TGFB3 (transforming growth factor beta 3)
- CCN1 (cellular communication network factor 1)
- TFPI2 (tissue factor pathway inhibitor 2)
- FZD2 (frizzled class receptor 2)
- TGFBR3 (transforming growth factor beta receptor 3)
- COL4A2 (collagen type IV alpha 2 chain)
- ITGA9 (integrin subunit alpha 9)
- A2M (alpha-2-macroglobulin)
- FAS (Fas cell surface death receptor)
- PROS1 (protein S)
- C1R (complement C1r)
- BMP1 (bone morphogenetic protein 1)
- BDNF (brain derived neurotrophic factor)
- TNFRSF1A (TNF receptor superfamily member 1A)
- TNC (tenascin C)
- COL13A1 (collagen type XIII alpha 1 chain)
- GDF1 (growth differentiation factor 1)
- BMP3 (bone morphogenetic protein 3)
- MMP3 (matrix metallopeptidase 3)
- LAMC1 (laminin subunit gamma 1)
- THRB (thyroid hormone receptor beta)
- SERPINF1 (serpin family F member 1)
- HTRA1 (HtrA serine peptidase 1)
- PLAT (plasminogen activator, tissue type)
- COL4A5 (collagen type IV alpha 5 chain)
- DCN (decorin)
- LDLR (low density lipoprotein receptor)
- AR (androgen receptor)
- FGF5 (fibroblast growth factor 5)
- TGFB1 (transforming growth factor beta 1)
- TIMP3 (TIMP metallopeptidase inhibitor 3)
- SEMA3A (semaphorin 3A)
- IL6 (interleukin 6)
- TGFB2 (transforming growth factor beta 2)
- THBS2 (thrombospondin 2)
- CXADR (CXADR cell adhesion molecule)
- MMP10 (matrix metallopeptidase 10)
- AGT (angiotensinogen)
- OPRK1 (opioid receptor kappa 1)
- PTPRG (protein tyrosine phosphatase receptor type G)
- PLAUR (plasminogen activator, urokinase receptor)
